Organism: Homo sapiens
Source: ChEA3 tissue library, hematopoietic
Content: genes co-expressed with the factor in samples of this tissue

Co-expressed genes (300):
AC010518.2, RP11-479I16.2, HNRNPDP2, DCAF13P3, RPL21P108, PDE9A, TOPBP1, ACER2, SNX24, KIF3B, NTSR2, RP11-266K4.1, HEATR4, B3GNT4, RP3-476K8.4, PCNAP4, RP11-315D16.2, CFAP65, SNX8, DCAF13P1, HCG4P7, BBS2, POMT1, LYST, RP11-216N14.7,
OR52N4, YTHDF2, RP11-310H4.6, WHR1B, SLFNL1, ITGB1BP2, SACK1E, MAP6, PLCH1, BCL11A, AMZ1, RP11-474L23.3, RP13-492C18.2, FYCO1, HMGB1P39, RIOK2, IL17C, ZNF534, SCYL2, CYP4B1, ZBTB1, QTRT2, CTD-2587H24.4, DEFB109D, LHFPL5,
NCBP2, RP11-458D21.5, IMP4, RP11-346C16.1, UQCC1, DPF1, LMOD2, CR769776.3, FYB2, MTRF1L, EXOC3L4, SULT1A2, MOGAT3, C2orf92, MTCYBP22, PCDHB1, RP11-569A2.2, EIF4E, ABCB1, SERBP1P2, TINCR, DCPH1, SLC25A34, NOA1, KCNJ6,
SULT2A1, AFF3, POF1B, ZKSCAN3, RP11-809N15.3, TRIM33, ZNF773, CR848007.5, CHRNB4, TRIM65, SNORC, ARSG, GRM4, TSBP1, SWSAP1, SCRN3, ZNF785, HMGB3P5, MACROD2, FRMPD1, GRID1, PLA2G4C, HAMP, STAG3, OTUD6A,
KCNJ13, HSPA4L, BMS1P2, PHB1P7, MAS1, CA14, HMGB1P32, Z97634.3, RBFOX3, VPREB1, CLCN2, AASS, MAK, ZNF283, RAPGEF4, TFAP4, DUSP7, ADAM29, OTUD7A, CPT1C, TMEM169, GJD4, RP11-308D16.2, P2RX5-TAX1BP3, NIPAL1,
PRR27, GALNT15, IGHVII-28-2, PEAK3, FFAR2, UPF2, RP1-49C23.1, SRP54-AS1, NPFFR1, SRSF4, ZNF383, AC072061.2, PIGR, SIGLEC8, CA5A, SUCO, ZFP14, NFS1, SLC8B1, ABCB5, VSTM2A, MOBP, CFAP74, CREB3L1, PCBD2,
SPATA6L, INIP, ARPIN, GREM2, SYNPO2L, TAF1L, RP11-561B11.2, TMC7, ANGPT4, AC012454.4, RIMS2, ZNF396, WHAMMP3, UNC45B, HTRA4, GPC2, SMN1, CTD-2206N4.4, TCF23, ODAPH, LCTL, SLC7A9, ZHX1-C8orf76, GLB1L3, CNEP1R1,
SEPTIN14P2, NOS1, CTB-164L20.1, NPHP1, ZNF843, RP11-462B18.1, RP11-510I6.2, FLJ42102, HRG, SSTR2, DIS3L, WTIP, RP11-15P13.1, AKAP6, CA6, MYH7B, PHAX, ZNF793, GAMT, MARVELD3, C1orf167, ZBTB8B, RP11-382D8.5, FUT2, RP11-296A16.1,
GRHL1, COX11, SH2D3A, RSPH10B2, ZNF250, MKRN9P, DRAXIN, CTD-2258A20.3, RFTN1P1, PRSS55, RP11-136I14.3, TRPV1, CCDC40, ASB18, FGD5P1, NXPE3, CTC-459F4.7, SLC52A1, RP11-141C7.5, GRAMD2A, KIR3DX1, RP11-106D4.3, RP11-157B13.1, RP11-157B13.14, PAOX,
TRGV9, RP11-307A17.2, DENND2A, SCO2, HINFP, PRSS27, PLA2G4D, ANXA13, RPLP0P2, RP11-379K17.5, CHST6, CFAP300, TMEM126B, CAMK2G, PRAP1, MLLT3, LYRM7, MTND5P23, OR51E2, TCF25, RP11-15G8.1, LUZP2, CREG2, CCDC38, PIGP,
IYD, PRR19, EFCAB6, CTRC, PTPN3, KCNH4, BMPR1A, DACT3, SHE, SLC16A10, VSIG1, LRRC74B, RPL23AP11, XIAP, ACOXL, SLC29A4, PLPP2, GTF2IRD2, HOGA1, CTF1, TRIML2, COLEC12, RP11-353N4.5, AGXT, CPB2,
PNMA2, TDRD12, TCFL5, DIABLO, HCAR1, SLC6A14, RIPPLY3, AC083899.1, HSD17B2, ZNF117, RP11-544A12.5, NOL4, MAEL, RP11-47I22.4, AC009963.5, SERF1A, NRG4, OPHN1, RBM22P2, TPT1P11, ZNF419, POU2F1, RSPH10B, IPO5P1, FER1L4

Transcription factor: ZBTB7C (zinc finger and BTB domain containing 7C)
